Organism: Homo sapiens
Source: Harmonizome dataset DrugBank Drug Targets
Set type: drug
Association: protein-drug associations by manual literature curation
Measurement: association by literature curation

Genes (7):
GUK1 ATIC HINT1 TGM3 GMPR DLG4 PDE5A

Gene set: Guanosine-5'-Monophosphate
Link: http://www.drugbank.ca/drugs/DB01972
